# MAP4K1 (mitogen-activated protein kinase kinase kinase kinase 1)

Organism: Homo sapiens
Source: KEA3, STRING.bind library
Content: physical partners from STRING

Interacting proteins (13):
- BLNK (B cell linker)
- CARD11 (caspase recruitment domain family member 11)
- CRK (CRK proto-oncogene, adaptor protein)
- CRKL (CRK like proto-oncogene, adaptor protein)
- DAPP1 (dual adaptor of phosphotyrosine and 3-phosphoinositides 1)
- DBNL (drebrin like)
- GRAP2 (GRB2 related adaptor protein 2)
- LAT (linker for activation of T cells)
- LCP2 (lymphocyte cytosolic protein 2)
- MAPK8IP1 (mitogen-activated protein kinase 8 interacting protein 1)
- MAPK8IP2 (mitogen-activated protein kinase 8 interacting protein 2)
- PPP4C (protein phosphatase 4 catalytic subunit)
- SKAP2 (src kinase associated phosphoprotein 2)
